Organism: Homo sapiens
Source: miEAA, GO Annotations indirect mature

microRNAs (125):
- hsa-miR-526b-3p
- hsa-miR-383-5p
- hsa-miR-4756-5p
- hsa-miR-650
- hsa-miR-548au-3p
- hsa-miR-1283
- hsa-miR-32-5p
- hsa-miR-6893-5p
- hsa-miR-211-5p
- hsa-miR-3934-5p
- hsa-miR-34a-5p
- hsa-miR-6793-3p
- hsa-miR-548c-3p
- hsa-miR-3125
- hsa-miR-3120-3p
- hsa-miR-4303
- hsa-miR-590-3p
- hsa-miR-204-5p
- hsa-miR-519a-3p
- hsa-miR-5589-3p
- hsa-miR-519b-3p
- hsa-miR-186-5p
- hsa-miR-340-5p
- hsa-miR-339-5p
- hsa-miR-192-3p
- hsa-miR-507
- hsa-miR-4680-3p
- hsa-miR-4524a-3p
- hsa-miR-1303
- hsa-miR-6736-3p
- hsa-miR-4270
- hsa-miR-20a-5p
- hsa-miR-17-5p
- hsa-miR-4496
- hsa-miR-3612
- hsa-miR-3163
- hsa-miR-8062
- hsa-miR-764
- hsa-miR-936
- hsa-miR-1-3p
- hsa-miR-623
- hsa-miR-545-3p
- hsa-miR-4999-3p
- hsa-miR-3938
- hsa-miR-93-5p
- hsa-miR-615-3p
- hsa-miR-6859-5p
- hsa-miR-6754-5p
- hsa-miR-520d-5p
- hsa-miR-30a-5p
- hsa-miR-6882-5p
- hsa-miR-6808-5p
- hsa-miR-2681-5p
- hsa-miR-200b-5p
- hsa-miR-5006-3p
- hsa-miR-4776-3p
- hsa-miR-376c-3p
- hsa-miR-505-3p
- hsa-miR-4495
- hsa-miR-106a-5p
- hsa-miR-4441
- hsa-miR-451b
- hsa-miR-409-3p
- hsa-miR-1323
- hsa-miR-877-3p
- hsa-miR-519d-3p
- hsa-miR-548t-5p
- hsa-miR-1321
- hsa-miR-940
- hsa-miR-7151-3p
- hsa-miR-548o-3p
- hsa-miR-4325
- hsa-miR-33a-3p
- hsa-miR-552-5p
- hsa-miR-4682
- hsa-miR-557
- hsa-miR-4739
- hsa-miR-1276
- hsa-miR-142-3p
- hsa-miR-1286
- hsa-miR-8068
- hsa-miR-92a-3p
- hsa-miR-627-3p
- hsa-miR-4762-3p
- hsa-miR-561-3p
- hsa-miR-2355-5p
- hsa-miR-548n
- hsa-miR-5004-5p
- hsa-miR-4755-5p
- hsa-miR-877-5p
- hsa-miR-651-5p
- hsa-miR-345-3p
- hsa-miR-423-3p
- hsa-miR-125a-3p
- hsa-miR-4430
- hsa-miR-3609
- hsa-miR-519c-3p
- hsa-miR-3129-3p
- hsa-miR-20b-5p
- hsa-let-7b-5p
- hsa-miR-5583-5p
- hsa-miR-200a-5p
- hsa-miR-520g-3p
- hsa-miR-548ah-5p
- hsa-miR-1827
- hsa-miR-124-3p
- hsa-miR-3674
- hsa-miR-7845-5p
- hsa-miR-3652
- hsa-miR-3140-5p
- hsa-miR-548az-5p
- hsa-miR-524-5p
- hsa-miR-92b-3p
- hsa-miR-3916
- hsa-miR-106b-5p
- hsa-miR-6083
- hsa-miR-500a-3p
- hsa-miR-520h
- hsa-miR-7703
- hsa-miR-296-5p
- hsa-miR-190a-3p
- hsa-miR-5694
- hsa-miR-6854-3p
- hsa-miR-181d-5p
- hsa-miR-3680-5p

microRNA set: membrane invagination (GO:0010324)
